PMC3119055__F4
Homo sapiens, Harmonizome dataset PFOCR Pathway Figure Associations 2024

Gene Expression Profiling of Preovulatory Follicle in the Buffalo Cow: Effects of Increased IGF-I Concentration on Periovulatory Events (Pathway Figure Optical Character Recognition, )

Study: PMC3119055
Link: https://pfocr.wikipathways.org/figures/PMC3119055__F4.html
Set type: pathway
Association: protein-pathway associations extracted from figures in published literature
Measurement: association by literature curation

Genes (12):
- DBI (diazepam binding inhibitor, acyl-CoA binding protein)
- EGFR (epidermal growth factor receptor)
- FHL2 (four and a half LIM domains 2)
- FOXO1 (forkhead box O1)
- FRZB (frizzled related protein)
- IGF2R (insulin like growth factor 2 receptor)
- IGFBP2 (insulin like growth factor binding protein 2)
- IGFBP3 (insulin like growth factor binding protein 3)
- PAPPA (pappalysin 1)
- PLAT (plasminogen activator, tissue type)
- PLAU (plasminogen activator, urokinase)
- RGS16 (regulator of G protein signaling 16)
